Gene set: TCF3-18692474-MESC-mouse
Species: Mus musculus (genes given as human orthologs)
Database: Harmonizome dataset ChEA Transcription Factor Binding Site Profiles
Study: PMID:18692474
Set type: transcription factor binding site profile
Association: gene-transcription factor binding site profile associations from low-throughput or high-throughput transcription factor functional studies
Measurement: association by data aggregation

Genes (1266):
A4GALT, ABCA6, ABCC12, ABCC4, ABCD3, ABCD4, ABCG1, ABHD11, ABTB3, ACCSL, ACKR4, ACLY, ACOT1, ACOT13, ACP5, ACP6, ACSBG2, ACTC1, ACTN1, ACTN4, ACVR1, ADAM19, ADAM23, ADAM5, ADAMTS6,
ADAP1, ADGRB2, ADGRD1, ADIPOR2, ADNP, ADPGK, ADRA1A, ADRB3, AGER, AGO1, AGPAT3, AHCY, AHDC1, AJM1, AKAP1, AKAP19, AKR1C3, ALDH2, ALG13, ALPL, AMACR, AMOTL2, AMT, ANK3, ANKLE2,
ANKRD1, ANKRD10, ANKRD11, ANKRD35, ANKRD44, ANKRD6, ANLN, ANP32A, ANXA11, ANXA7, AP3B2, APOA2, APOBEC1, APOF, APRT, AQP11, AQP3, AQR, ARFGEF2, ARFGEF3, ARHGAP17, ARHGAP24, ARHGAP33, ARHGEF18, ARHGEF26,
ARID5B, ARIH2, ARK2N, ARL14EPL, ARL15, ARL2, ARMC10, ARMCX1, ARNT, ARRDC5, ASB1, ASNS, ASTN1, ASXL1, ATN1, AURKA, AVPI1, AXIN2, B3GNT7, B4GALT1, B4GALT6, BACH1, BAHCC1, BAIAP2L1, BARHL1,
BAZ2B, BCAR3, BCAT1, BCL2A1, BDH1, BHLHE40, BMERB1, BMF, BMI1, BRINP2, BST1, BTG1, BTLA, BTN2A2, C12orf57, C17orf67, C18orf32, C1orf116, C1QA, C1QC, C1QTNF5, C22orf15, C3orf70, C9orf152, C9orf50,
CACHD1, CACYBP, CADM3, CALD1, CAPNS1, CAPZB, CASK, CASP3, CASQ2, CBX1, CBX5, CCBE1, CCDC158, CCDC187, CCDC38, CCN2, CCNC, CCND1, CCND3, CCNJL, CCR7, CD2, CD200R1, CD2AP, CD38,
CD4, CDC14B, CDC25A, CDC42EP3, CDH1, CDH13, CDK11B, CDK12, CDK19, CDKN1C, CDT1, CDX1, CDX2, CDX4, CDYL, CEMIP2, CENATAC, CENPM, CEP112, CEP78, CEPT1, CFAP206, CFAP210, CGA, CGNL1,
CHCHD10, CHCHD2, CHD2, CHD3, CHD7, CHM, CHST15, CIC, CIDEA, CISD1, CITED2, CLDN3, CLDN4, CLDN5, CLEC12A, CLK1, CLN5, CMAS, CNN3, CNOT11, CNTFR, COBL, COIL, COL26A1, COMMD3,
COPS5, COPZ2, COQ2, CORO6, CPED1, CPNE9, CPSF4L, CRIPTO, CRP, CRYGC, CRYGD, CRYZL1, CSF2RA, CSN3, CSNK1A1, CSNK2A1, CSPP1, CSRNP1, CSRNP3, CSRP1, CST3, CSTF1, CTDSP2, CTIF, CTSF,
CUEDC2, CUL2, CWF19L2, CYB5R4, CYSLTR1, DAB2IP, DAG1, DAPP1, DBF4, DCC, DCUN1D3, DDAH1, DDC, DDI2, DDIT4, DECR2, DEFB1, DENND2B, DENND2C, DGCR2, DGKE, DHX32, DIAPH1, DIDO1, DIP2B,
DIXDC1, DKK1, DLC1, DLGAP2, DLL1, DMD, DMKN, DMTN, DMXL1, DNAAF3, DNAJB6, DND1, DNMT3A, DNMT3B, DPAGT1, DPEP1, DPPA2, DPPA3, DPPA5, DRAM1, DRAM2, DST, DTNA, DUSP1, DUSP12,
DUSP14, DUSP6, DYDC2, DYRK3, E2F1, EBF4, EED, EEF2K, EFHB, EFNA4, EFNB3, EHMT1, EIF1, EIF4A2, EIF4E1B, ELAVL2, ELMO1, ELOVL6, ELOVL7, EMB, ENO1, ENOPH1, ENPP3, EOMES, EPB41L1,
EPB41L3, EPC1, EPC2, EPHA1, EPHX2, EPN2, EPOP, ERAS, ERMP1, ERP44, ESRP1, ETV1, ETV4, ETV5, EVX1, EXT1, EZH1, F13B, FAM135B, FAM13C, FAM53B, FBXL12, FBXL13, FBXL14, FBXL5,
FBXO15, FBXO22, FBXO27, FEM1B, FGF17, FGF4, FGF5, FGFR1, FGFR2, FGR, FHIT, FHL3, FIP1L1, FKBP4, FLACC1, FLCN, FLRT3, FLYWCH2, FN1, FNBP1, FNDC1, FOXA2, FOXB1, FOXD1, FOXD4,
FOXP1, FOXP4, FREM2, FRMD4B, FRS2, FRZB, FSCN1, FSD1L, FTL, FUBP3, FUNDC1, FUT9, FZD10, FZD2, FZD5, FZD7, FZD8, G6PC2, GABPB2, GABRP, GAD2, GADD45A, GADD45G, GBX2, GCK,
GCLC, GCNT2, GDF3, GEMIN4, GFOD1, GID8, GIP, GJA1, GJB3, GJB4, GJC1, GLI2, GLRX2, GLS2, GLT1D1, GLUD1, GMNC, GNA14, GNAI2, GNAS, GNAT1, GNG2, GPA33, GPATCH1, GPC4,
GPC6, GPD2, GPN1, GPR50, GPRC5A, GPRC5B, GPS1, GPT2, GPX4, GRAMD2B, GRAP2, GRHL2, GRIP1, GRM4, GRM6, GRSF1, GSN, GSTA3, GSTM3, GSX2, GTF2A1, GTF2B, GTF2IRD2, GTF3C3, GTPBP6,
H1-1, H1-5, H2AC11, H2AC15, H2AX, H2BC11, H2BC14, H2BC15, H2BC17, H2BC6, H3C1, H3C11, H3C4, H4C1, H4C11, H4C12, H4C2, H4C4, HAS3, HBEGF, HDC, HEG1, HEXB, HHAT, HINFP,
HIRIP3, HLA-DRA, HLF, HMGB3, HMGCR, HMGXB3, HMGXB4, HNRNPDL, HNRNPR, HOXA1, HOXB1, HOXB13, HOXB6, HOXB7, HOXC12, HOXD12, HOXD13, HPS3, HS6ST1, HS6ST2, HSD17B14, HSDL2, HSP90AA1, HSPB1, HSPB8,
HYAL1, HYAL2, HYAL3, ICE2, ID1, ID3, IDO2, IFFO2, IFITM1, IFITM2, IFNAR1, IFRD2, IGSF3, IL17RD, IL6ST, INA, INO80, INO80E, INVS, IPMK, IREB2, IRX5, ITGA9, ITGB3, ITGB5,
ITPK1, ITPR1, ITSN1, JAG1, JAM2, JAM3, JARID2, KAT2B, KAT7, KATNAL2, KBTBD8, KCMF1, KCNJ15, KCNJ9, KCNK5, KCNMB2, KCTD3, KCTD6, KDM2B, KDM3A, KDM3B, KDM4C, KIAA0319, KIF11, KIF18A,
KIF21A, KIF21B, KIF3A, KIFC1, KIFC3, KIRREL2, KIT, KITLG, KLF2, KLF8, KLF9, KLHL21, KLHL5, KLHL7, KNCN, KRTAP5-5, L1TD1, LACTB2, LAMA5, LAP3, LAPTM4B, LARP7, LASP1, LATS2, LCOR,
LDAF1, LDHAL6B, LDHB, LDHD, LDLRAD3, LDLRAD4, LEFTY1, LEFTY2, LEKR1, LEMD1, LENG9, LETMD1, LGR4, LHFPL2, LHFPL5, LHPP, LHX4, LIMA1, LMBRD2, LMNB2, LMO3, LMX1B, LNX2, LOC100652824, LOC101928761,
LOC101929327, LONP1, LONRF2, LPAR4, LPAR6, LPP, LRPAP1, LRR1, LRRC18, LRRC2, LRRC28, LRRC34, LRRC36, LRRC45, LRRIQ4, LRRN2, LRRTM3, LRTM2, LSM10, LURAP1L, LUZP1, LY75, LYRM1, LYSMD3, M1AP,
MACO1, MACROH2A1, MAD1L1, MAFA, MAFB, MAGI1, MAK16, MAML1, MANEA, MAP10, MAP4K4, MAP7D1, MAPK4, MAPKAP1, MAS1, MATN3, MAX, MB21D2, MBTPS2, MCC, MCF2, MCF2L, MCIDAS, MCL1, MCRS1,
MCTP2, MCUR1, MDGA1, MDM2, MED26, MEGF9, MESP2, METTL15, METTL17, METTL26, MGAT3, MIGA1, MKRN1, MLH3, MLLT6, MMP11, MMP15, MMP20, MOAP1, MOBP, MOG, MOGAT2, MORC1, MORC3, MOV10,
MPLKIP, MREG, MRGPRE, MRM2, MRPL36, MRPL51, MRPS23, MRPS31, MS4A10, MSH2, MSH6, MSL1, MTF2, MTMR12, MTSS1, MUC1, MXI1, MYBL1, MYBL2, MYC, MYCN, MZF1, N4BP2, NAA35, NAA80,
NACA, NANOG, NANOS3, NAPRT, NAV1, NCAM1, NCAPD2, NCAPG2, NCEH1, NCOR1, NCS1, NDUFS6, NDUFV2, NECTIN2, NECTIN3, NEDD4, NEFM, NES, NEUROG1, NEXMIF, NFASC, NFAT5, NFATC2IP, NFIB, NFKBIA,
NHSL1, NHSL3, NIF3L1, NIN, NIT2, NKX1-2, NKX2-2, NKX6-2, NME4, NOAZFP, NOD1, NOD2, NODAL, NOL9, NOTUM, NPHS1, NR0B1, NR1I3, NR2E1, NR5A2, NR6A1, NRF1, NRIP1, NRSN1, NSD2,
NSD3, NSL1, NSMAF, NT5DC3, NT5E, NTMT1, NTN1, NUCKS1, NUDT1, NUDT13, NUFIP2, NUTM1, NXPE4, NXPH3, OGA, OGT, OLFML2A, ONECUT1, OOEP, OR2H2, OSBP2, OSTF1, OTUD7A, OTX2, OXR1,
P4HA3, PAFAH1B3, PAK4, PALM2AKAP2, PALMD, PALS2, PAN3, PARP1, PATZ1, PAX6, PBK, PCCB, PCDH8, PCDHGA12, PCDHGC3, PCDHGC4, PCDHGC5, PCNX2, PCSK1N, PDCD7, PDCL2, PDE1A, PDE1B, PDE7A, PDE8B,
PDGFA, PDGFC, PDHB, PDIA6, PDK1, PDLIM1, PDLIM3, PDPN, PDSS1, PDZD4, PEF1, PEG10, PGAP6, PGGHG, PHACTR1, PHC1, PHF12, PHF13, PHOSPHO2, PHPT1, PIK3C2G, PIK3IP1, PIK3R5, PIM1, PIP4P1,
PIP5K1A, PIPOX, PITX2, PKM, PKMYT1, PLA2G10, PLA2G1B, PLA2G4E, PLBD1, PLCG2, PLCXD1, PLEKHA1, PLEKHG3, PLIN2, PLIN3, PLPP3, PMAIP1, PNP, PODXL, POLR1D, POLR1F, POLR2M, POMP, POPDC3, PORCN,
POT1, POU2F3, POU5F1, PP2D1, PPCDC, PPIC, PPIL3, PPP1R9A, PPP2R2D, PPP3R1, PRCC, PRDM14, PRDX4, PRDX6, PREP, PRIMPOL, PRKACB, PRKAR2A, PRKCI, PRMT8, PRR11, PRR19, PRRC2B, PRRG4, PRTG,
PSAT1, PTBP2, PTCH1, PTGER2, PTGS1, PTK7, PTPN2, PTPN6, PTPRG, PTPRT, PURA, PVR, QRFPR, QTMAN, RAB38, RABGAP1L, RADIL, RAF1, RAI14, RALB, RALGPS2, RAP1B, RAPGEF5, RARG, RASGRP1,
RASSF3, RAX, RBBP5, RBBP7, RBFOX2, RBL2, RBM14, RBMS2, RBPJ, RBPMS2, RCC1L, RCC2, RCL1, RCN1, RCOR2, RDX, REEP3, RELB, RELL1, RERG, REST, REV3L, RFC5, RFFL, RFNG,
RFX2, RFX4, RGMB, RGS12, RHD, RHOA, RHOB, RHOBTB2, RHOF, RHPN2, RIC8B, RIF1, RIGI, RIPPLY2, RLIM, RMND5B, RNF141, RNF182, RNF220, RNF26, ROR1, RPAP1, RPE, RPF2, RPL17,
RPL21, RPL29, RPS14, RPS19, RPS23, RPS26, RPS29, RPS4X, RPS6KA5, RPS8, RPTOR, RRAGD, RRN3, RTN4, RTP4, RUSC2, RXFP4, RXRA, RXRG, SALL3, SALL4, SAMTOR, SAP30, SASH1, SATB1,
SBNO1, SBSN, SCFD2, SCGB3A1, SCHIP1, SCN1A, SCN5A, SDCBP2, SEC16A, SEMA3E, SEMA4B, SEPSECS, SERPINH1, SESN2, SET, SETD1B, SETX, SFXN1, SGCE, SGK1, SGMS1, SH2B1, SH2D4B, SH3GL2, SH3KBP1,
SHE, SHF, SHLD2, SHROOM3, SIDT1, SIGLEC8, SKA2, SKP2, SLC15A1, SLC15A4, SLC17A9, SLC19A3, SLC1A3, SLC1A5, SLC23A2, SLC25A1, SLC25A13, SLC25A20, SLC25A26, SLC25A28, SLC25A36, SLC25A4, SLC25A40, SLC25A53, SLC29A1,
SLC35B4, SLC35F2, SLC37A1, SLC38A10, SLC38A4, SLC39A14, SLC39A2, SLC3A2, SLC41A2, SLC43A1, SLC5A1, SLC5A11, SLC67A1, SLC6A15, SLC6A7, SLC71A1, SLC7A3, SLC7A7, SLC9A2, SLC9A8, SLC9A9, SLCO5A1, SLPI, SMAD7, SMARCA2,
SMARCAD1, SMARCD1, SMARCD3, SMCR8, SMPDL3B, SMS, SMYD2, SNAI1, SNAPC3, SNRPN, SNURF, SNX10, SNX11, SNX16, SOAT1, SOCS3, SOX13, SOX2, SOX7, SP3, SP5, SP9, SPAG9, SPATS1, SPIC,
SPIN1, SPIRE1, SPIRE2, SPP1, SPPL3, SPRED1, SPRED2, SPRY2, SPTBN1, SPTLC2, SRARP, SRC, SRCIN1, SRGAP3, SS18, SSR2, STAM, STAT4, STK35, STK38, STK38L, STK40, STRA13, STX3, STYXL2,
SUGCT, SULF2, SUMO3, SYNCRIP, SYPL2, TAAR5, TAAR6, TAC4, TAF1, TAF8, TAS1R1, TBC1D13, TBC1D15, TBC1D25, TBC1D9, TBL1X, TBL1XR1, TBXT, TCAP, TCEA3, TCEAL8, TCEANC2, TCF20, TCF3, TCF4,
TCIM, TCTA, TDG, TDH, TDP2, TDRD3, TEAD3, TEC, TEFM, TENT5B, TEX36, TFAP2C, TFCP2L1, TFDP1, TFE3, TGFBR3, TGIF2, THAP2, THBS2, THOC1, TICAM2, TICRR, TIGD2, TIGD4, TIMM13,
TLE3, TLNRD1, TM9SF3, TM9SF4, TMBIM1, TMC7, TMEFF1, TMEM125, TMEM140, TMEM145, TMEM170A, TMEM185A, TMEM245, TMEM253, TMEM51, TMEM59, TMEM63A, TMOD3, TNFRSF19, TNFRSF1B, TNIP1, TNIP3, TNK2, TOMM40L, TOP3A,
TOR2A, TOR3A, TP53, TP53BP1, TPD52, TRAK1, TRH, TRIB2, TRIM25, TRIM26, TRIM31, TRIM36, TRIM40, TRIM62, TRIM71, TRPM1, TSLIG3A, TSPAN17, TSPAN32, TSPAN9, TTC23, TTC39B, TTC39C, TTC7A, TTC9B,
TWF2, TWSG1, TXLNG, TYRO3, UACA, UBA2, UBE2E1, UBE2H, UBL3, UBL5, UBR5, UBR7, UCK2, UFM1, UHRF1, UHRF2, ULK1, UNC13D, UNC5B, UNG, UPK1A, UPP1, UPP2, UQCR10, URM1,
USP3, USP48, UTF1, UTRN, VANGL1, VEGFC, VGLL4, VIM, VPS11, VRK1, VRTN, WASF3, WDR33, WDR47, WDR55, WDR82, WNT3, WNT8A, WRAP53, WWTR1, XKR9, XRN2, YES1, YPEL2, YWHAG,
ZBED3, ZBED5, ZBTB1, ZBTB16, ZBTB17, ZBTB38, ZBTB45, ZBTB8A, ZC3H11A, ZC3H3, ZC3HAV1L, ZDHHC23, ZFAND4, ZFC3H1, ZFHX2, ZFP1, ZFP36L1, ZFP57, ZFR, ZIC2, ZIC5, ZMAT5, ZMIZ1, ZMYM1, ZMYND8,
ZNF12, ZNF148, ZNF174, ZNF219, ZNF280B, ZNF428, ZNF48, ZNF496, ZNF512, ZNF569, ZNF623, ZNF704, ZNF706, ZNFX1, ZRANB3, ZSCAN5B
